Pou5f1 (POU domain, class 5, transcription factor 1) (part 7 of 9)
Mus musculus, UniBind robust binding sites

Method: ChIP-seq peaks with a well-placed motif match, within 1000 bases of a transcription start site; from most of the collection's experiments

Genes with a site, most supported first, continued:
Tut7, ENSMUSG00000114354, Gm48390, Gm48397, Gm48228, Gm48699, ENSMUSG00000095020, Gm5141, ENSMUSG00000089854, Hsd17b3, Cntnap3, Slc71a2, Or14p1, Gm24130, Zfp369, Gm40983, Gm48218, Gm7896, Rslcan18, F630042J09Rik, Gm48824, Zfp456, Gm28041, Gm48894, Gm48424,
Ube2ql1, ENSMUSG00000113909, Mir466f-4, Exoc3, Mctp1, Gm48402, ENSMUSG00000114554, Gm49375, Lysmd3, Snord138, Gm37054, Gm36966, Msh3, Tent2, Arsb, Gm47210, Ap3b1, Gm9776, Wdr41, Gm23955, ENSMUSG00000100475, ENSMUSG00000099053, Gm41030, Gm29501, ENSMUSG00000114282,
Gm47158, Ocln, Gm48596, Ccdc125, Gm47008, Cd180, Lrrc70, ENSMUSG00000098836, ENSMUSG00000099323, Mier3, Gm15324, ENSMUSG00000114536, Gm48876, Gm48879, ENSMUSG00000088814, Gm47040, Rpl34-ps2, ENSMUSG00000089436, ENSMUSG00000097411, 2610042L04Rik, Gm3727, Gm16741, ENSMUSG00000072723, Gm26661, Gm8396,
Gm48595, Gm48601, Gm48267, Cadps, Synpr, Gm48781, ENSMUSG00000114877, Gm6122, Saysd1, Cfap70, ENSMUSG00000114875, Dusp29, ENSMUSG00000114205, Gm47601, Rps24, Gm34059, Gm24031, Arhgef3, ENSMUSG00000097002, Gm48058, Il17rb, Chdh, Gm47576, Sfmbt1, ENSMUSG00000115370,
Stab1, Gm49308, ENSMUSG00000115813, Chat, ENSMUSG00000115523, Mapk8, Gm18813, Mmrn2, ENSMUSG00000115237, Lrit2, Gpr15lg, Gm2791, Prxl2a, Gm49087, ENSMUSG00000088769, ENSMUSG00000086124, Gm48910, Gm8353, Gm49303, Gm49307, Gm49156, Gm37194, Or4m1, Or11g1, Or11g27,
Klhl33, Gm38316, Rnase12, ENSMUSG00000070448, Gm23758, Mettl3, Trdv3, Traj53, Traj30, Traj29, Traj28, Traj21, Slc7a7, Ajuba, Cdh24, Gm17606, Emc9, Rnf17, Lats2, Gm49361, Gm17109, Gm48453, ENSMUSG00000115627, Ebpl, Mir16-1,
Mir15a, ENSMUSG00000102151, Mtmr9, ENSMUSG00000087652, Prss51, Gm41177, Gm48449, Pnma2, Bin3, Lgi3, Fhip2b, Gm4251, Gm4285, Cnmd, Gm18605, Gm32815, Gm23278, ENSMUSG00000092668, Tbc1d4, Acod1, Scel, ENSMUSG00000115432, Gm36107, Slitrk6, ENSMUSG00000115774,
Gm49033, Gm27198, ENSMUSG00000084476, Ipo5, Zic5, Itgbl1, Oxct1, Egflam, Gm16029, Ranbp3l, Spef2, Gm17044, Pdzd2, Gm49126, ENSMUSG00000095678, Zfp622, Gm49266, Gm49233, Gm49215, Cmbl, Gm49284, Gm41290, ENSMUSG00000115276, 4930413F20Rik, Stk3,
ENSMUSG00000115829, Gm49224, ENSMUSG00000096567, ENSMUSG00000115547, Gm49525, Gm49438, Gm16300, Gm49198, ENSMUSG00000115339, Med30, Gm23200, ENSMUSG00000072584, ENSMUSG00000115200, Derl1, Atad2, Klhl38, Sqle, ENSMUSG00000093849, Gm20405, Dnaaf11, Tmem71, St3gal1, Gm23987, Kcnk9, Gm24787,
Slc45a4, Cyp11b1, Gm9568, Gsdmd, ENSMUSG00000088128, Hgh1, Catsperq, Gpt, Apol6, Apol7a, ENSMUSG00000068226, Nol12, Gm49544, Galr3, Gm49471, Csnk1e, Kcnj4, Tomm22, Gm49412, Pdgfb, Mchr1, Mei1, Pheta2, Cyp2d10, ENSMUSG00000098722,
Gm49421, Cyb5r3, Gm49463, Arfgap3, Sult4a1, ENSMUSG00000116072, Upk3a, Gm49523, Gm23517, Cdpf1, Pkdrej, ENSMUSG00000089680, ENSMUSG00000093261, Mapk11, Mapk8ip2, C230037L18Rik, Cntn1, Gm18685, Nell2, Rpl10a-ps3, Gm49506, Kansl2, Cacnb3, Gm8973, Tuba1c,
Spats2, Bcdin3d, ENSMUSG00000097827, Mir6961, AU021063, Krt81, Gm10337, Hoxc11, Hoxc9, Hoxc5, Smug1, Nfe2, Itga5, Gtsf1, Naa60, Gm20695, Adcy9, Ppl, ENSMUSG00000084573, 1700123O21Rik, ENSMUSG00000087982, Gm49455, Emp2, Rrn3, Dnm1l,
Or7a40, Gm49644, Gm24927, Crkl, Slc7a4, Gm15799, ENSMUSG00000105160, Map6d1, Abcc5, Gm20615, Psmd2, Fam131a, Thpo, Gm9536, Ahsg, Sst, Tmem207, Gm32312, ENSMUSG00000118569, 4632428C04Rik, Tmem44, Ubxn7, Gm49594, E130310I04Rik, Gm23518,
Gm25967, Csta2, Stxbp5l, Cfap91, B4galt4, Lsamp, Gm36939, Gm28750, ENSMUSG00000094605, Gm9968, Zdhhc23, Rmp64, Cd200r3, Tmprss7, Gm8670, Gm26369, Gm15840, Filip1l, Gm37458, Gm26019, Or5h26, Gbe1, Gm49680, ENSMUSG00000076284, Gm22163,
Mir691, Gm49678, Usp25, ENSMUSG00000088249, ENSMUSG00000115469, Cyyr1, ENSMUSG00000055972, Krtap13-23, Krtap19-2, Krtap20-21, ENSMUSG00000068067, Gm49704, Eva1c, Gm49727, Gm49614, A930006K02Rik, Gm49626, Gm49625, Ifngr2, Dnajc28, Gart, ENSMUSG00000116964, Gm48978, Ripply3, ENSMUSG00000095435,
Gm6599, Sh3bgr, Itgb2l, Gm49798, Tiam2, Gm7043, Gtf2h5, ENSMUSG00000076038, Tmem181a, Gm49717, Rsph3b, Gm49719, Pde10a, 4930452A19Rik, Qki, Pacrg, Gm37402, 4732491K20Rik, Gm6618, Slc22a3, Airn, Igf2r, ENSMUSG00000089525, Gm49959, Acat3,
1600012H06Rik, ENSMUSG00000092577, Prdm9, Gm49775, ENSMUSG00000093531, Vmn2r99, Zfp677, ENSMUSG00000117013, Gm7072, Vmn2r112, Zfp40, Gm7912, Tnfrsf12a, Prss32, Prss30, Abca3, E4f1, Pgp, Gm50062, Nherf2, Rnf151, Rps2, Snora64, Mrps34, Eme2,
4930541O19Rik, Gm50312, Fbxl16, ENSMUSG00000118105, Luc7l, Neurl1b, Syngap1, Gm26724, Lemd2, Gm49790, Gm49897, Rpl10a, Gm49889, Srpk1, ENSMUSG00000086534, Zfand3, Gm50226, Gm50250, Btbd9, Gm50240, Gm50244, Gm50245, Umodl1, Wdr4, Gm50225,
Brd4, Gm26549, Akap8l, Cyp4f14, Or10h1, Rab11b, ENSMUSG00000090952, Ring1, Mir219a-1, Gm26940, Mir219c, H2-Ab1, Fkbpl, Gm20461, Nelfe, Skic2, Ly6g6c, Pou5f1, Cdsn, ENSMUSG00000098716, 2310061I04Rik, Gm16279, Gnl1, Prr3, Gm20508,
H2-T13, ENSMUSG00000073405, BC023719, H2-T7, H2-T3, ENSMUSG00000092317, Trim10, Polr1has, Polr1h, ENSMUSG00000088819, Gm49833, Crisp3, 1600014C23Rik, Mad2l1bp, Polr1c, Lrrc73, Zfp318, ENSMUSG00000117269, Ttbk1, Dnph1, Ppp2r5d, Gm50461, n-R5s28, ENSMUSG00000021545, Gm49946,
Rftn1, Dazl, Plcl2, Rab5a, Gm32055, Yju2, Gm16712, A230051N06Rik, Micos13, Rpl36, Mllt1, Gm49887, Tubb4a, Gm49849, ENSMUSG00000117100, Pdzph1, ENSMUSG00000117178, Gm49859, Pja2, Txndc2, Rab31, Gm49932, Gm49944, L3mbtl4, Gm41611,
Snord92, Gm49923, Gm9351, Gm50020, Gm31759, Gm18366, ENSMUSG00000117648, Heatr5b, Gpatch11, ENSMUSG00000088453, C230072F16Rik, ENSMUSG00000094390, 4933433H22Rik, Gm49979, ENSMUSG00000098775, ENSMUSG00000098920, C330024C12Rik, Ttc7, 4833418N02Rik, Gm50041, Gm49988, Adcyap1, Gm27038, Rpl7a-ps6, Gm50081,
Mpp7, ENSMUSG00000117641, Gm50079, Esco1, Gata6os, Gm50069, Gm50093, Gm24924, Gm10036, ENSMUSG00000088417, Dsg3, Gm10269, Trappc8, Klhl14, Gm23207, Zscan30, Rprd1a, Tpgs2, AW554918, Slc25a46, ENSMUSG00000092124, Reep2, Snora74a, ENSMUSG00000104863, Spata24,
Gm50318, Dnajc18, Dnd1, Pcdha2, Pcdha10, Pcdhac2, Pcdhb7, Slc25a2, Pcdhga5, Pcdhgb4, Dele1, 1700086O06Rik, Fgf1, Gm15334, Gm50396, Prelid2, ENSMUSG00000117926, ENSMUSG00000094137, Spink14, Ythdc2, ENSMUSG00000095541, Ap3s1, Atg12, Gm5095, Gm4146,
ENSMUSG00000118097, Hsd17b4, Gm41724, Gm6944, ENSMUSG00000118153, Gm18087, Gm50200, Prrc1, ENSMUSG00000089095, Arsi, Hmgxb3, Mir145a, Fbxo38, Wdr7, Gm50106, Gm50368, Gm50220, ENSMUSG00000117992, Gm50115, Sec11c, Gm50162, Mc4r, Cidea, B430212C06Rik, Ptpn2,
ENSMUSG00000110211, Dynap, Elac1, Acaa2, Gm23119, ENSMUSG00000076229, ENSMUSG00000117754, Rpl17, Gm23301, Snord58b, ENSMUSG00000118294, Pstpip2, ENSMUSG00000090451, Gm21886, ENSMUSG00000118244, ENSMUSG00000118200, Zfp407, Dipk1c, ENSMUSG00000089760, ENSMUSG00000089410, Gm50384, Socs6, Chka, ENSMUSG00000082848, Tcirg1,
ENSMUSG00000097233, Pold4, Ankrd13d, Grk2, Bbs1, Rela, Znrd2, Gm50387, Scyl1, ENSMUSG00000098543, ENSMUSG00000098974, Frmd8, Cdc42ep2, ENSMUSG00000118194, Vps51, Snx15, Arl2, Otub1, ENSMUSG00000096774, Rcor2, Zfta, Lgals12, ENSMUSG00000118312, Wdr74, Tmem179b,
Gm50324, Fth1, ENSMUSG00000117700, Fen1, Tmem258, Gm50205, Vwce, Cd6, Ms4a4b, ENSMUSG00000051548, Gm44859, ENSMUSG00000109433, Gm49772, Gm18610, C730002L08Rik, Abhd17b, Gm50129, Smc5, ENSMUSG00000096249, Pip5k1bos, Pgm5, Dock8, Kank1, Dmrt3, Gm50113,
Cdc37l1, Jak2, Insl6, Rln1, Pdcd1lg2, Mlana, Ranbp6, Mir3970, Lipa, Ifit1bl1, Gm50173, Pcgf5, Gm47735, Fgfbp3, Gm38345, Cep55, ENSMUSG00000069554, Cyp2c52-ps, Cyp2c68, Zfp518a, Mir8092, Ubtd1, Avpi1, Crtac1, ENSMUSG00000117880,
Nkx2-3, BC037704, Bloc1s2, Oga, Pitx3, 4833438C02Rik, Fbxl15, Sufu, As3mt, Pcgf6, Pdcd11, Atp5mk, Gm26085, ENSMUSG00000098916, Gm32492, Gm50285, Gfra1, Ccdc172, Hspa12a, Vax1, ENSMUSG00000043623, ENSMUSG00000117790, Nanos1, Dennd10, Sfxn4,
Acbd7, Gm13181, Prpf18, A230108P19Rik, Echdc3, Gm13389, ENSMUSG00000085070, Gm13219, Gm23608, Atp5f1c, Kin, Itih2, Mir466m, ENSMUSG00000094297, ENSMUSG00000095843, ENSMUSG00000096624, Mir669g, Mir466b-8, ENSMUSG00000095340, ENSMUSG00000095938, ENSMUSG00000096583, ENSMUSG00000094190, ENSMUSG00000095336, ENSMUSG00000095509, ENSMUSG00000080405,
ENSMUSG00000094927, ENSMUSG00000095198, ENSMUSG00000076966, ENSMUSG00000093914, ENSMUSG00000094457, ENSMUSG00000095222, ENSMUSG00000106488, ENSMUSG00000096894, Mir467d, Gm13293, Gm17490, Gm37881, Gm38105, Gm13337, Gm14441, Grin1, Paxx, Fcnaos, Qsox2, Gm22879, Surf2, Surf1, Dbhos, Vav2, Gm13371,
ENSMUSG00000087196, Setx, Odf2, Sptan1, ENSMUSG00000100747, Dolpp1, 1700001O22Rik, Asb6, Ncs1, Plpp7, Eeig1, ENSMUSG00000085397, ENSMUSG00000086939, ENSMUSG00000083233, Phf19, Gm24905, 9030204H09Rik, Or1j15, Nr5a1, Mir181a-2, Golga1, Kynu, Qtman, ENSMUSG00000098320, Epc2,
Kif5c, Gm48908, 1700057H21Rik, A430018G15Rik, Gm14035, Galnt13, ENSMUSG00000082971, ENSMUSG00000110205, Acvr1c, Marchf7, ENSMUSG00000086578, ENSMUSG00000088340, ENSMUSG00000092660, Tbr1, ENSMUSG00000085029, Kcnh7, Gm13577, Grb14, ENSMUSG00000088994, Stk39, Gm36002, Cers6, Gm38236, Klhl23, Gad1,
Gorasp2, Gm26558, ENSMUSG00000088066, Eif1-ps3, Mir10b, Gm28230, Hoxd4, Gm14426, Mtx2, Gm13652, Nfe2l2, E030042O20Rik, ENSMUSG00000105724, Ccdc141, Mir130a, Smtnl1, Or5ak22, Or5g28-ps1, Or5g29, Or9g3, Or9g8, Gm49332, Or8y2-ps1, Or8k32, Or5t7,
Or5n1-ps1, Or5t5, Or5aq7, Or10ag54, Or10ag2, Or12e13, Or5w20, Or5d43, Or4p23, Or4c35, Or4c126, ENSMUSG00000080873, Prdm11, Mir129-2, Mir129b, ENSMUSG00000106196, Gm13799, Gm29235, Gm13905, ENSMUSG00000081010, Elp4, Immp1l, Gm14014, Gm23749, Gm45346,
Ccdc34os, Or4k42, Gm13940, Scg5, Zfp770, Gm13973, Mir1951, G630016G05Rik, ENSMUSG00000086328, Fsip1, Ccdc32, Rmdn3, Ndufaf1, ENSMUSG00000081416, Ltk, Tmem87a, Ganc, Stard9, Gm22953, Golm2, Gm14019, Spg11, Gm14050, Spata5l1, Fbn1,
ENSMUSG00000092918, Dusp2, Mall, ENSMUSG00000093203, Polr1b, Chchd5, ENSMUSG00000103532, Oxt, Lzts3, ENSMUSG00000082044, Gm14281, Gm14052, Chgb, Pak5, ENSMUSG00000085504, Ndufaf5, Esf1, Macrod2, Flrt3, ENSMUSG00000074763, Snrpb2, ENSMUSG00000085127, Polr3f, ENSMUSG00000001768, ENSMUSG00000092758,
Naa20, Crnkl1, Nxt1, ENSMUSG00000089270, Gm14121, Acss1, E130215H24Rik, Ninl, ENSMUSG00000084935, Gm17416, Xkr7, Tspyl3, Pofut1, Nol4l, Dnmt3b, E2f1, Chmp4b, Itch, Gm20637, Edem2, Procr, Ergic3, Gm14224, Rab5if, Rbl1,
Rpn2, Mroh8, Manbal, Arhgap40, Gm14205, Actr5, Gm14255, L3mbtl1, Sgk2, Oser1, ENSMUSG00000099632, Gdap1l1, Gm25881, Pkig, Tomm34, Dbndd2, ENSMUSG00000083661, Spata2, Gm11475, Cebpb, A530013C23Rik, ENSMUSG00000085411, Ripor3, Gm14236, Gm52960,
ENSMUSG00000092923, Kcng1, Gm14261, 4930470P17Rik, ENSMUSG00000093160, ENSMUSG00000082543, Gm20721, Gm16354, ENSMUSG00000078902, Gm14322, Gm14325, Gm14293, Cdh4, Hrh3, Adrm1, Lama5, Rps21, Bhlhe23, ENSMUSG00000087550, Gm14342, Col20a1, Helz2, Gmeb2, ENSMUSG00000077829, Zc2hc1a,
ENSMUSG00000103399, 1700003N22Rik, Gm18822, ENSMUSG00000088229, C030034L19Rik, Gm8955, E2f5, Gm37836, ENSMUSG00000104411, ENSMUSG00000096391, Gm43834, Dnajc5b, Gm43675, Tbl1xr1, Nceh1, Mir466q, Eif5a2, 1700112D23Rik, Gm37024, Sec62, ENSMUSG00000097786, Gm38080, ENSMUSG00000105222, Gm21388, Bbs7,
Nudt6, Gm43820, ENSMUSG00000092891, Gm18843, Gm37843, Ndufc1, Rab33b, Gm38160, ENSMUSG00000104166, Gm37229, Sertm1, Ccdc169, Nbea, Gm2622, ENSMUSG00000106553, Gm43570, Igsf10, Gm38186, Aadacl2fm3, Dhx36, Miso1, Gm26850, Gmps, Gm37009, ENSMUSG00000102914,
4930402C01Rik, Iqcj, Iqschfp, Gm37193, Gm37685, Gm37256, ENSMUSG00000103695, Ctso, Npy2r, Dchs2, Tlr2, Mir466k, ENSMUSG00000044330, Gm25039, Mef2d, Tmem79, Lamtor2, Ubqln4, Gm43714, Gon4l, ENSMUSG00000105654, Clk2, Slc50a1, Pbxip1, Atp8b2,
Gm23723, Gm43712, Creb3l4, ENSMUSG00000105350, S100a13, S100a1, S100a4, ENSMUSG00000077085, Sprr2k, Lce1j, Lce3c, Gm22577, Gm29950, ENSMUSG00000097515, Gm42463, Riiad1, Tuft1, ENSMUSG00000085250, Psmb4, Pip5k1a, Cdc42se1, Mllt11, Cers2, ENSMUSG00000093424, Gm5070,
Gm42672, Ctsk, Sv2a, Ankrd34a, Ankrd35, Pias3, Cd160, Gja5, Chd1l, Gm43075, Hsd3b2, ENSMUSG00000106227, Vtcn1, Gm43465, ENSMUSG00000083546, Gm42938, Gm43245, Nr1h5, Gm10964, Gm43848, Kcna2, Lamtor5, Gm43233, Eps8l3, ENSMUSG00000089664,
ENSMUSG00000083462, Amy1, Slc72a1, Gm43300, Gm25013, Gm43608, Gm4610, Fabp2, Arln, 4933405D12Rik, Prss12, Ugt8a, Gm43765, Gm42971, ENSMUSG00000088537, Gm43653, Gm42697, Rrh, ENSMUSG00000104579, ENSMUSG00000105558, ENSMUSG00000106130, ENSMUSG00000097031, Slc39a8, ENSMUSG00000104710, Gm18330,
Gm43691, Gm16559, 4930425O10Rik, Pdha2, Gbp5, Gm43612, Clca3b, Odf2l, Col24a1, Mcoln2, ENSMUSG00000077892, Spata1, Gng5, Gm16325, Zzz3, ENSMUSG00000090163, Asb17os, ENSMUSG00000064731, ENSMUSG00000090114, Gm38139, Erich3, Tnni3k, Zranb2, ENSMUSG00000105834, Lrrc7,
Gm23941, Gm26436, 4930423M02Rik, Gm11797, Cyp7a1, Rab2a, Clvs1, 1700123O12Rik, Gem, Ripk2, Gm11873, ENSMUSG00000089323, ENSMUSG00000046219, Manea, ENSMUSG00000081985, ENSMUSG00000087316, Gm11919, Ube2j1, C9orf72, ENSMUSG00000084828, Gm12368, Mir873a, Mir873b, ENSMUSG00000087843, Gm12384,
Dnaja1, Mir207, Gm25637, Nol6, Ubap2, ENSMUSG00000087623, Galt, Phf24, Pigo, 5730488B01Rik, Gm12678, Grhpr, Polr1e, Tmod1, Foxe1, Cavin4, Toporsl, Or13c9, Nipsnap3a, Abca1, ENSMUSG00000081504, Rad23b, E130308A19Rik, Tnfsf8, Pappa,
Tlr4, Gm11235, ENSMUSG00000092661, Gm11185, Ttc39b, Gm12645, ENSMUSG00000073809, Gm13286, ENSMUSG00000086074, Ifnz, Ifna1, Gm49890, Wincr1, Mir6402, ENSMUSG00000077622, Mir872, ENSMUSG00000052767, Hook1, 9530080O11Rik, ENSMUSG00000048747, ENSMUSG00000082388, ENSMUSG00000094456, Atg4c, Gm12785, Ak4,
Lepr, Sgip1, Slc35d1, Oma1, Pcsk9, Ttc4, Dmrtb1, Cpt2, Echdc2, ENSMUSG00000088014, Gm12806, ENSMUSG00000084673, Skint1, Gm23230, ENSMUSG00000085323, Cmpk1, Cyp4b1, Mmachc, Slc6a9, Ipo13, Or13p5, Or10ak16, ENSMUSG00000082814, Gm12959, Edn2,
Kcnq4, ENSMUSG00000096876, Nt5c1a, Mycbp, Rspo1, Gm32371, Zc3h12a, Mrps15, Rpl28-ps3, Map7d1, Psmb2, Gjb5, CK137956, ENSMUSG00000073753, Ptpru, Mecr, Srsf4, ENSMUSG00000102602, Tmem200b, Gm50475, Ythdf2, Snhg12, Trnau1ap, Gm12999, Fgr,
Mir7017, Wdtc1, ENSMUSG00000086850, Sfn, Pigv, Zfp593, Gm30191, Selenon, ENSMUSG00000081136, Gm15979, Gale, Lypla2, Zbtb40, ENSMUSG00000085833, ENSMUSG00000101493, Kif17, Pla2g2d, Pla2g2a, ENSMUSG00000083238, Akr7a5, Slc66a1, Emc1, Iffo2, Mir7020, Sdhb,
Spata21, Slc25a34, Kazn, Gm13052, Pdpn, Tnfrsf1b, Gm13222, ENSMUSG00000082195, Ubiad1, Gm15969, Ube4bos2, Ctnnbip1, ENSMUSG00000086949, Gm16188, Rere, Gm13091, Tnfrsf9, Per3, Thap3, Plekhg5, Espn, ENSMUSG00000081544, Rpl22, Gm25880, Ttc34,
Cfap74, Gm22573, Aurkaip1, Mxra8, Dvl1, Acap3, Pusl1, ENSMUSG00000106588, ENSMUSG00000093279, Fzd1, Gm43324, Sri, Gm42490, Crot, ENSMUSG00000099209, Gm37153, Sema3c, Gm31752, Rsbn1l, Gm43216, ENSMUSG00000096346, ENSMUSG00000096832, Rint1, ENSMUSG00000118576, Klhl7,
Nom1, Trim54, Gm43810, Gm43313, ENSMUSG00000107277, Gm2420, Uvssa, Gm42849, Gm42851, Nat8l, Gm42867, Man2b2, Gm15796, Gm22779, ENSMUSG00000087845, Bod1l, Gm43508, Lap3, Gm42521, Gm43426, Gm42536, Gm43321, Gm43317, Smim20, Gm45495,
Gm15820, Gm25513, Gm43396, Gm43199, Gm42479, Gm43382, Rell1, Gm43840, Tlr6, Gm43627, Ube2k, Gm43771, ENSMUSG00000084108, Gm43280, Slc30a9, Gm5108, Gabrb1, Cnga1, Gm42571, ENSMUSG00000107272, ENSMUSG00000087250, Chic2, Gsx2, Kdr, ENSMUSG00000083152,
Pdcl2, 4930432L08Rik, Cep135, ENSMUSG00000087541, ENSMUSG00000107232, ENSMUSG00000095594, Tmprss11a, Tmprss11g, ENSMUSG00000105897, Csn3, Gm11116, Gm42912, Slc4a4, ENSMUSG00000093082, Btc, Stbd1, Gm42603, Antxr2, Fgf5, Enoph1, Gm9932, Gpat3, Gm43272, Wdfy3, ENSMUSG00000106492,
ENSMUSG00000106586, 4930429D17Rik, Gm25721, Gbp9, Gbp8, Gbp11, Gm26872, Hfm1, Gm8145, Gm42669, Fgfrl1, Rnf212, Vmn2r12, Ep400, Gm15559, Gm15988, Gm43676, C130026L21Rik, Gm26953, ENSMUSG00000098395, Gm30529, Gm43247, Svop, ENSMUSG00000086302, Rpl37rt,
Sirt4, Rab35, ENSMUSG00000086055, Ccdc60, Ksr2, Spring1, Rnft2, Gm5563, Drc10, Tpcn1, Gm42917, Naa25, Mapkapk5, Adam1a, Gm42878, Gm43359, Ift81, Gm24840, Hip1r, Mir7032, Vps37b, ENSMUSG00000106261, Ogfod2, ENSMUSG00000085433, Arl6ip4,
Mphosph9, Mtrfr, Sbno1, Gm32585, Scarb1, Slc15a4, Gm43474, Glt1d1, Tmem132d, Gm42495, Adgrd1, Zfp11, ENSMUSG00000099255, Gm42989, Eif4h, ENSMUSG00000072573, Tmem270, Stx1a, Bcl7b, Fkbp6, Nsun5, Gm15701, Mir7035, Trim56, Gm42456,
Mir25, Mir106b, Mir93, A430033K04Rik, Gpr146, Micall2, Gm43704, Lfng, Gm43703, Foxk1, Mmd2, Slc29a4, ENSMUSG00000105714, Rnf216, Usp42, ENSMUSG00000097287, Tecpr1, Gm43267, Arpc1a, Ptcd1, Cpsf4, Atp5mf, Gm9710, Gm43115, D5Ertd605e,
Flt1, Gm15409, Gm42788, Gm52977, ENSMUSG00000092806, Hepacam2, Tfpi2, Gmfg-ps, Pdk4, ENSMUSG00000065770, Gm8676, Col28a1, Gm8428, Gm26075, Gm6578, Gm44129, 1700016P04Rik, Tes, Cav2, Capza2, ENSMUSG00000099244, Gm26738, Gm15593, ENSMUSG00000093271, Cttnbp2,
ENSMUSG00000088880, Gm18482, Kcnd2, Tspan12, Gm30270, Aass, Gcc1, Gm43264, Gm26021, Flnc, ENSMUSG00000107012, ENSMUSG00000099073, Gm44296, Gm1401, Akr1b1, Akr1b8, Agbl3, Stra8, ENSMUSG00000029837, Gm23231, Tbxas1, 1700025N23Rik, Parp12, 4930599N23Rik, Adck2,
Or9a7, ENSMUSG00000076479, Or9a2, Tas2r139, Or2a20, Or2a57, Pdia4, Zfp282, Gm5111, Gm45021, Gimap6, ENSMUSG00000107481, ENSMUSG00000107727, ENSMUSG00000090624, Npy, Spmip4, Npvf, ENSMUSG00000108145, Hoxa11, ENSMUSG00000098435, ENSMUSG00000099248, ENSMUSG00000098538, Tax1bp1, Gm43966, ENSMUSG00000108060,
Vmn1r8, Gm37397, Ccser1, ENSMUSG00000097924, Grid2, ENSMUSG00000108242, Gm44075, Tnip3, Mad2l1, Vmn1r38, Gng12, ENSMUSG00000053442, ENSMUSG00000104819, Gm42612, Gm42539, Igkv4-78, Igkv4-77, Igkv4-74, Igkv4-56, Igkv8-27, Rpl34-ps1, Fabp1, ENSMUSG00000108772, Gm44769, Atoh8,
Capg, Retsat, Elmod3, ENSMUSG00000107610, Gm44126, Reg3a, ENSMUSG00000094980, Gm44228, M1ap, Tlx2, Gm44287, ENSMUSG00000108525, Nat8f7, Nat8f2, Tgfa, ENSMUSG00000101655, Gm43936, ENSMUSG00000093162, Arhgap25, Efcc1, Gm44210, Rab43, Podxl2, ENSMUSG00000107432, Gm44178,
Gm44117, Nup210, Gm44181, Gm44100, Nup50l, Tafa4, Arl6ip5, ENSMUSG00000107614, Prok2, ENSMUSG00000087946, Gm43067, Gm44436, Cntn6, Lrrn1, Setmar, Gm4605, Brpf1, Gm43935, Ttll3, Gm17482, Pparg, Gm44079, Raf1, ENSMUSG00000107994, H1f8,
Gm23527, Gm44237, Zfp422, Gm44154, Mir7043, Rassf4, Rasgef1a, ENSMUSG00000107791, ENSMUSG00000107933, ENSMUSG00000093409, Gm44260, ENSMUSG00000108096, Usp18, M6pr, Gm16556, Gm26826, Gm43971, ENSMUSG00000107552, ENSMUSG00000101191, Kcna1, Gm29788, Dyrk4, Cracr2a, Gm42738, Tspan9,
Klrb1a, Clec12b, Gm43914, Gm44120, Klra1, Tas2r105, Tas2r122, Tas2r102, Tas2r116, Gm44142, Tas2r103, Tas2r141-ps4, Gm34224, Plbd1, ENSMUSG00000107850, B230110G15Rik, Gm44112, ENSMUSG00000080921, Recql, Golt1b, Gm44306, Gm31108, ENSMUSG00000107802, Sox5, Ccdc91,
ENSMUSG00000072660, Mir291b, Mir292, Mir292b, Cdc42ep5, Gm45013, Hspbp1, Gm36210, Zfp580, Gm20399, Zscan5b, Gm18193, Vmn1r68, Gm45379, ENSMUSG00000065368, ENSMUSG00000092318, Vmn1r-ps63, Vmn1r82, ENSMUSG00000109724, Zfp110, Vmn1r86, Sult2a-ps3, Phf20-ps, Sult2a8, Ehd2,
Kptn, Npas1, Strn4, Fkrp, Gng8, ENSMUSG00000108671, Ceacam13, ENSMUSG00000109235, Nova2, Sympk, Dmwd, Gm44698, ENSMUSG00000108854, Bcl3, Gm44658, Gm19345, Igsf23, Gm44651, Zfp112, Gm44970, Atp1a3, Prr19, 4732471J01Rik, Hnrnpul1, Hipk4,
Lgals7, Fam98c, ENSMUSG00000099098, 2200002D01Rik, Catsperg2, Gm44954, ENSMUSG00000083669, Zfp382, Cox7a1, ENSMUSG00000109467, Rbm42, Gm29439, Hpn, Scn1b, Pdcd2l, ENSMUSG00000108737, Gm12766, Gm12756, Cebpg, ENSMUSG00000108333, Dpy19l3, Tshz3, Gm17768, Gm44818, Gm44707,
1700028J19Rik, Josd2, Kcnc3, ENSMUSG00000109491, Ap2a1, Cpt1c, Prrg2, Gm45669, ENSMUSG00000003271, Nomo1, Gm18706, Saal1, Tsg101, Ptpn5, Slc6a5, Gm29296, Svip, Gm44682, Cyfip1, Ube3a, Gm44562, Snhg14, A230103L15Rik, ENSMUSG00000093212, Tars3,
Gm23042, Lrrk1, Gm45102, Igf1r, Gm44948, Gm36633, Gm30075, Gm44758, Gm44737, ENSMUSG00000108485, Gm45004, Gm44834, AU020206, Gm45211, Mrps11, Mrpl46, ENSMUSG00000108603, Rlbp1, ENSMUSG00000102995, Anpep, Arpin, Ngrn, Hddc3, Rps17, Gm32850,
Gm45056, Adamtsl3, Efl1, Saxo2, Ctxnd1, ENSMUSG00000092372, Gm44925, Gm45223, Crebzf, ENSMUSG00000109037, Gm15414, Gab2, Gdpd4, Klhl35, Spcs2, Gm45344, Gm45548, ENSMUSG00000110301, Phox2a, Pgap2, Or52b3, Or52i2, Or51a7, Or52r1c, Or51af1,
Or51aa2, ENSMUSG00000096906, Or52a20, Or52a24, Or51b17, Or51i2, Or51a10, Or52h9, Or52e8b, Or56a4, Smpd1, Dnhd1, Rbmxl2, ENSMUSG00000109078, Syt9, Or5p60, Trim66, Gm24888, ENSMUSG00000105232, Ctr9, Gm24154, ENSMUSG00000110207, ENSMUSG00000073862, Spon1, Gm32676,
Nucb2, ENSMUSG00000084492, Xylt1, Smg1, 4930583K01Rik, Syt17, Tmc7, Rexo5, Eri2, Scnn1g, Scnn1b, Dctn5, Palb2, Gm44746, Cacng3, Zkscan2, 1700123J17Rik, Gm10155, Mvp, Gm25735, Gm45110, Prr14, Fbrs, Ctf1, Bckdk,
Prss8, Armc5, Tgfb1i1, Gm44674, Gm32884, ENSMUSG00000109104, Gm44547, Lhpp, ENSMUSG00000109635, Dock1, ENSMUSG00000073803, ENSMUSG00000109898, ENSMUSG00000110078, Gm9341, Mgmt, Jakmip3, ENSMUSG00000110115, Utf1, Nlrp6, Pgghg, Ifitm6, B4galnt4, Sigirr, Sct, Tmem80,
Slc25a22, Pnpla2, Ifitm10, Mrpl23, Igf2, Igf2os, Gm6471, Cd81, Tssc4, Phlda2, ENSMUSG00000076944, Cttn, Gm14376, Fgf4, Gm16180, Lrrc8e, Gm36956, Vmn2r-ps89, Gm44842, Gm44910, Gm30954, Gm2448, Gm45073, Tnfsf13b, Gm44789,
Gm45042, 9530052E02Rik, ENSMUSG00000110245, Spaca7b, ENSMUSG00000031510, Gm29175, ENSMUSG00000089234, ENSMUSG00000047935, Gm45560, Gm24231, Mrps31, Gm45453, Gm24735, Gm45412, ENSMUSG00000109237, ENSMUSG00000088736, Gm45238, Gm45343, Lsm1, Bag4, Hook3, ENSMUSG00000087981, Gm45647, 2310008N11Rik, Adrb3,
Ubxn8, ENSMUSG00000110015, Tnks, ENSMUSG00000054247, Gm45469, G630064G18Rik, ENSMUSG00000109789, Adam25, Pdgfrl, ENSMUSG00000110036, ENSMUSG00000080348, Mtnr1a, Ufsp2, Cfap96, ENSMUSG00000064508, ENSMUSG00000110624, Gm45455, Gm45341, Spcs3, Spata4, ENSMUSG00000089708, Wdr17, Hand2, ENSMUSG00000110289, Gm26164,
Anxa10, Gm45461, Gm45517, Marchf1, Gm16330, 1700125H03Rik, Gm45780, Sugp1, Mau2, Hapln4, Isyna1, Aprt-ps, Gtpbp3, ENSMUSG00000110569, ENSMUSG00000084610, Or2z8, Or2z9, Gm7943, Gm45907, Gm22544, Tmem184c, ENSMUSG00000094594, Gm9725, ENSMUSG00000094615, Ucp1,
Gipc1, Mir1668, Asf1b, Gm10644, Misp3, Nanos3, Mir27a, Mir24-2, Mir23a, Gm26532, Mir3074-2, Gm45608, Farsa, Junb, Dhps, ENSMUSG00000110386, Cks1brt, Dnaja2, ENSMUSG00000090043, Cbln1os, Gm45505, Slc6a2, Gnao1, ENSMUSG00000110524, Gm31224,
Ndrg4, ENSMUSG00000110717, Gm45297, Gm45892, Terb1, Tradd, Fbxl8, Matcap1, ENSMUSG00000110611, Hsd11b2, Ripor1, Ctcf, Gm5914, Gfod2, Dpep2, Nfatc3, Gm27956, 1110028F18Rik, Cog8, Nip7, Rps18-ps3, Pkd1l3, Zfp821, ENSMUSG00000085068, ENSMUSG00000084808,
Mlkl, Wdr59, Gm26994, Vat1l, Dynlrb2, Cmip, Mlycd, Atp2c2, Gm45747, A330074K22Rik, Mir7687, Mthfsd, ENSMUSG00000097097, Map1lc3b, Zcchc14, Piezo1, ENSMUSG00000094956, Gm45781, Ccsap, Urb2, Agt, Gm26759, Nrp1, Mir1903, Itgb1,
ENSMUSG00000094086, Arhgap42, ENSMUSG00000109590, Gm18160, Fam76b, Gm47318, Amotl1, Gm24455, Gm24299, ENSMUSG00000090602, ENSMUSG00000092714, Zfp26, Zfp266, Zfp846, Shfl, Cdc37, Gm39302, Ilf3, Gm48627, Gm18225, Matcap2, Bmper, Tbx20, B3gat1, Jam3,
Nfrkb, Gm37474, ENSMUSG00000066771, Pknox2, Robo3, Nrgn, Olfr908, Gm47458, Or8g17, Or8g35, Or8g36, Or8g50, Or10d5j, Or8b57, Crtam, ENSMUSG00000111462, Oaf, Gm47475, Hyou1, ENSMUSG00000111088, Rps25, Trappc4, Ttc36, Tagln, Dlat,
Cryab, Mir34c, Pou2af2, AI593442, Gm1715, Crabp1, Gm47176, Cspg4, Cimap1c, Gm5121, Cplx3, Arid3b, ENSMUSG00000103486, Rps11-ps1, Gm33180, ENSMUSG00000087239, ENSMUSG00000088743, Map2k5, Map2k1, Kbtbd13, Slc51b, Plekho2, Zfp609, Snx22, Snx1,
Aph1b, Gm20745, Anxa2, ENSMUSG00000086399, B230323A14Rik, Gm38111, Gm37023, Gm37105, Prtg, Pygo1, Pigb, Pigbos1, Gm27211, Arpp19, ENSMUSG00000105435, Gm21013, Gm34654, ENSMUSG00000111580, Mto1, Gm17324, Slc17a5, Gm39377, Col12a1, 4930429F24Rik, D430036J16Rik,
Gm37837, Hmgn3, Gm29164, Ube3d, Gm38230, Gm9540, Gm9541, Gm28229, Gm47403, ENSMUSG00000102406, Plod2, 4933400C23Rik, ENSMUSG00000111019, ENSMUSG00000110827, Trpc1, Atr, Gm37195, ENSMUSG00000101615, Rasa2, ENSMUSG00000102097, ENSMUSG00000084911, Gm29241, Copb2, Prr23a1, 1600029I14Rik,
Il20rb, Gm29143, Gm17950, Rab6b, Srprb, Trf, Gm37750, Mir2136, Aste1, Nek11, Col6a6, Wdr82, ENSMUSG00000102324, Mon1a, ENSMUSG00000088955, 1700102P08Rik, Usp19, Gm37678, ENSMUSG00000103103, ENSMUSG00000095798, Trex1, ENSMUSG00000106208, Cspg5, Mir6236, Prss42,
Lrrc2, Gm43814, Rp31-ps19, ENSMUSG00000077156, ENSMUSG00000111235, Gm52983, Gpd1l, Stt3b, Mir467h, ENSMUSG00000080495, ENSMUSG00000080636, ENSMUSG00000095467, D730003K21Rik, Itga9, Plcd1, Myd88, Gorasp1, Ttc21a, Rpsa, Gm26448, Snora62, Eif1b, D830035M03Rik, Ulk4, ENSMUSG00000110863,
Mir138-1, Gm47135, Zkscan7, Clec3b, Scp2-ps2, Gm21836, Usp27x, Gm14379, Kcnd1, Suv39h1, AA414768, Nyx, ENSMUSG00000082757, Gm5383, Cfp, Gm14559, Akap17b, Rhox11, Gria3, Gm14614, Tenm1, Zfp280c, Arhgap36, Frmd7, Gm22539,
Mir106a, Mir19b-2, Mir92-2, Mir363, Mir20b, Mir18b, ENSMUSG00000086173, Ccdc160, Gm14600, Fhl1, Tm9sf5, Sox3, ENSMUSG00000087565, ENSMUSG00000081323, Mir470, n-R5s7, Ids, Xlr3a, Gm20455, Ccnq-ps1, ENSMUSG00000080829, Atp6ap1, Gdi1, Fam50a, Lage3,
ENSMUSG00000048709, Tbl1x, Gm14764, Samt3, Pola1, Gm14807, Mir676, Awat2, Taf1, Gm9050, Gm14847, ENSMUSG00000098262, Abcb7, Uprt, Atrx, Taf9b, Gm14835, Chmp1b2, Tent5d, 2810403D21Rik, Gm24624, ENSMUSG00000083250, Gm14983, Pcdh19, Cstf2,
Rpl36a, Armcx2, Bhlhb9, Trap1a, Platr21, Morc4, Lhfpl1, Amot, Kantr, Gpr173, 3010001F23Rik, Rps6ka3, Phka2, Siah1b, Pir, Gm22023, Vegfd, Gpm6b, Gm15231, Gm29499, Gm28618, ENSMUSG00000102693, Gm37363, Gm37483, Sox17,
Gm37587, Gm37323, ENSMUSG00000098104, Atp6v1h, Gm36965, Rb1cc1, ENSMUSG00000090031, Gm37225, Gm37489, ENSMUSG00000093970, Rrs1, Adhfe1, Gm6195, ENSMUSG00000088153, Gm38005, Gm38178, Gm37702, Gm37444, 4930444P10Rik, Crispld1, Gm16070, Gm45784, Gm28756, Crisp4, Tfap2d,
Gm37315, Pkhd1, 6720483E21Rik, ENSMUSG00000094926, Ogfrl1, Gm37880, ENSMUSG00000080391, Gm53035, Khdrbs2, Gm29228, Gm28631, Prss40, Gm8022, Gm37146, Gm33222, ENSMUSG00000104201, Hs6st1, Uggt1, ENSMUSG00000095944, ENSMUSG00000086064, Cracdl, Gm16152, ENSMUSG00000102984, Nms, Npas2,
ENSMUSG00000092553, Gm15832, ENSMUSG00000102471, Gm16894, Il18r1, Slc9a4, Gm35801, Gm37915, Gm29260, Gm29041, Gm29156, ENSMUSG00000095757, ENSMUSG00000089877, 4930521E06Rik, Wdr75, ENSMUSG00000098549, Gm18303, ENSMUSG00000081185, Gm20118, Gm28319, Gm17767, Gm28177, Stat1, Rps27a-ps1, ENSMUSG00000100007,
ENSMUSG00000100230, Hibch, Gm6801, Ankrd44, Mars2, Gm28240, Ndufb3, Hycc2, Flacc1, Casp8, Stradb, Capstert, Gm26813, ENSMUSG00000089093, Gm26287, ENSMUSG00000082160, ENSMUSG00000086795, Rpl18-ps1, ENSMUSG00000080800, Rpl17-ps1, Gm28083, Gm36943, Pard3b, Gm22281, 4933402D24Rik,
Gm13754, ENSMUSG00000044689, Plekhm3, Crygc, Crygb, Cryga, Gm8812, ENSMUSG00000073656, Gm25411, Unc80, Gm37570, Rpl31-ps14, ENSMUSG00000095282, Gm15669, Gm37769, Erbb4, ENSMUSG00000100319, Gm18035, Igfbp5, Gm29186, Gm37733, Plcd4, Wnt6, Wnt10a, Ihh,
Retreg2, Ankzf1, Atg9a, A630095N17Rik, Ptprn, Resp18, Asic4, Chpf, Tmem198, Obsl1, Gm29068, Gm26263, Gm28995, Gm19027, Gm37886, Wdfy1, ENSMUSG00000104497, Gm29518, ENSMUSG00000084443, Gm37959, Gm38374, Fbxo36, Gm16038, ENSMUSG00000092932, B3gnt7
